oxidative stress-induced premature senescence (GO:0090403)
Mus musculus, miEAA, GO Annotations indirect mature

microRNAs (11):
mmu-miR-138-5p, mmu-miR-140-5p, mmu-miR-142a-3p, mmu-miR-155-5p, mmu-miR-196a-5p, mmu-miR-196b-5p, mmu-miR-27b-3p, mmu-miR-329-3p, mmu-miR-362-3p, mmu-miR-546, mmu-miR-876-3p
